Organism: Homo sapiens
Source: MSigDB 2026.2.Hs, GO biological process

Members (237):
STON2, VPS18, CANX, ATP6V0D1, CTNNB1, ARHGDIA, VAC14, AP2A1, DMXL2, SYNJ2, CDK5, RIMS2, SLC18A2, NPY, STXBP1, SYN1, VAMP2, GSG1L, TOR1A, DNM1, RAB5A, PACSIN1, CSPG5, CASK, DVL1,
PPP3CA, CADPS2, CTBP1, DNM2, ATP6V0A1, MYO6, PPP3CC, GIT1, BIN1, RIMBP2, RAB3B, SH3GL2, AP2A2, STX1B, P2RX1, FBXO45, SYNDIG1, ATP6AP2, SLC17A5, NLGN2, ATP6V1A, PARK7, UNC13A, LRRK2, ATP6V1D,
ITSN2, SLC4A8, ATP6V1C1, ATP6V1H, SLC32A1, ARC, DIAPH1, STXBP2, SNAP47, BRSK1, IQSEC1, SNCB, RALA, AP3B2, AP3M2, MX2, NLGN3, MDM2, SNX9, CLTB, ATP6V1G3, P2RY1, PPFIA3, FMR1, RNF216,
AMPH, RIMS1, CADPS, OSBPL2, ATP6V1G2, HPCA, RAP1B, GAK, AP2S1, SLC17A7, ATP6V0A4, PPFIA2, NRG1, GIT2, AP3S2, UNC13C, SNAPIN, BSN, SYN2, SNAP29, RAB27B, BLOC1S6, HIP1, CACNB4, RAPGEF4,
RIMS4, SYT8, STX1A, CLCN3, PIP5K1C, PCLO, DRD4, SLC17A6, SUSD4, SLC18A1, MYLK, CASP3, CLTA, RAB3GAP1, ATAD1, NAPA, ARPC3, ACTB, NUMB, SNAP25, FBXL20, DOC2B, AP3D1, ATP6AP1, NAPB,
USP6, SYN3, PRKCB, CALY, SYT11, NRXN1, ITGB3, SV2A, PRKAR1B, ABCA13, RIMS3, ATP6V1G1, SYT5, CAPN2, ATP6V0C, DTNBP1, SYNGR3, BLTP1, PSEN1, AP3S1, IQSEC3, SYT9, LPAR1, PRRT2, SV2B,
PREPL, SYT1, SYT13, SLC2A4, DNAJC5, NCDN, ATP6V1B2, RAP1BL, SLC17A8, STX11, ROCK1, FCHO2, WNT7A, AP1G1, TAMALIN, SNCG, SCRIB, USP46, CPLX1, ATP6V1B1, RAB3A, RPH3A, STX2, CPLX4, GPR151,
SYT4, SEPTIN5, SYT2, AP2M1, ITSN1, BRSK2, PRKN, PRKCG, PPP3CB, PIK3C3, SYT17, RABEP1, SH3GL1, ARF6, OTOF, SYT7, BTBD8, AP2B1, SNCA, PTEN, AP3M1, C9orf72, EFNB2, RPH3AL, RAP1A,
DOC2A, DNM3, CALM3, SNAP23, EPS15, CPLX3, PLAA, MX1, SYNJ1, SV2C, UNC13B, SCRN1, SYT12, PLD1, ATP6V1F, CDH2, EPS15L1, PLD2, CPLX2, IQSEC2, GRIPAP1, PPP3R1, PLS3, WNT3A, STXBP3,
NLGN1, DNAJC6, STX19, STON1, OPHN1, SYP, DGKQ, EFR3A, ATG7, CACNA1B, RAC1, ACTG1

Set: GOBP_VESICLE_MEDIATED_TRANSPORT_IN_SYNAPSE
vesicle-mediated transport in synapse
Exact source: GO:0099003
